Structure: muscle cell of terminal oblique muscle 2
Species: Drosophila melanogaster
Database: Alliance of Genome Resources curated wild-type expression
Description: Any muscle cell (FBbt:00005074) that is part of some terminal oblique muscle 2 (FBbt:00058778).
Identifier: FBbt:00000999
Synonyms: TO2 cell
Parent terms: is a terminal oblique muscle cell; part of terminal oblique muscle 2

Genes expressed here (1):
- kn (knot): (embryonic stage 16, in situ reporter) PMID:10068642
